# 17989719-SuppTableS2a

Organism: Homo sapiens
Source: Enrichr library GeneSigDB
Set type: gene signatures transcribed from tables of published papers
Resource: https://pubmed.ncbi.nlm.nih.gov/22110038/

Genes (12):
- CCL5 (C-C motif chemokine ligand 5)
- CD3D (CD3 delta subunit of T-cell receptor complex)
- CXCL12 (C-X-C motif chemokine ligand 12)
- CXCL9 (C-X-C motif chemokine ligand 9)
- FGL2 (fibrinogen like 2)
- GZMA (granzyme A)
- GZMK (granzyme K)
- GZMM (granzyme M)
- ITK (IL2 inducible T cell kinase)
- LCK (LCK proto-oncogene, Src family tyrosine kinase)
- RNU1-1 (RNA, U1 small nuclear 1)
- SH2D1A (SH2 domain containing 1A)

Study: PMID:17989719
